Regulon: FUS3 binding targets
Species: Arabidopsis thaliana
Database: Plant Cistrome DAP-seq (O'Malley et al. 2016)
Family: ABI3VP1
Product: AP2/B3-like transcriptional factor family protein
GEO sample: GSM1925006
Assay: DAP-seq on native, methylated leaf genomic DNA
Peaks: 3266
Target rule: peak summit from 1,000 bp upstream to 200 bp downstream of the gene start

Genes with a peak near their start (708):
5PTASE13, A7, AAC3, ABCC8, ABCG13, ACA11, ACT1, ADS1, AGL15, AGL99, AGO1, AHG2, AIL6, AKR4C10, ALD1, ALPHA DOX2, AMP1, AMT1;1, APX3, ASG5, ASML2, At17.1, AT1G02040, AT1G02391, AT1G03710,
AT1G03910, AT1G04650, AT1G05805, AT1G05870, AT1G06420, AT1G06710, AT1G06990, AT1G07128, AT1G08580, AT1G09220, AT1G10880, AT1G10890, AT1G11370, AT1G12070, AT1G12810, AT1G13608, AT1G13750, AT1G14040, AT1G14120, AT1G14390, AT1G14460, AT1G14470, AT1G15045, AT1G15840, AT1G17340,
AT1G17970, AT1G18160, AT1G19010, AT1G19680, AT1G19900, AT1G19990, AT1G20070, AT1G20150, AT1G20940, AT1G21475, AT1G23130, AT1G23160, AT1G23170, AT1G23460, AT1G23640, AT1G24140, AT1G24270, AT1G25420, AT1G26350, AT1G28160, AT1G28390, AT1G29680, AT1G30250, AT1G30540, AT1G30720,
AT1G30795, AT1G31500, AT1G31510, AT1G32190, AT1G32763, AT1G34042, AT1G34392, AT1G35190, AT1G40083, AT1G44941, AT1G45229, AT1G45242, AT1G47317, AT1G47780, AT1G48800, AT1G48990, AT1G49200, AT1G49940, AT1G50100, AT1G50650, AT1G52060, AT1G52140, AT1G53282, AT1G53460, AT1G53705,
AT1G54400, AT1G54575, AT1G56100, AT1G56120, AT1G56150, AT1G58120, AT1G58122, AT1G58265, AT1G59835, AT1G61740, AT1G64561, AT1G64920, AT1G66260, AT1G66480, AT1G66850, AT1G66880, AT1G68240, AT1G68526, AT1G70380, AT1G71250, AT1G71460, AT1G71480, AT1G72290, AT1G73110, AT1G73120,
AT1G74140, AT1G74545, AT1G75510, AT1G76892, AT1G77655, AT1G78170, AT1G78172, AT1G78810, AT1G79870, AT1G80580, AT2G01023, AT2G03260, AT2G03270, AT2G03310, AT2G03320, AT2G03330, AT2G06166, AT2G06904, AT2G07440, AT2G07521, AT2G07687, AT2G08986, AT2G11620, AT2G13660, AT2G15020,
AT2G17043, AT2G17080, AT2G17810, AT2G18010, AT2G18480, AT2G18810, AT2G18969, AT2G20320, AT2G20805, AT2G22180, AT2G22820, AT2G24800, AT2G24880, AT2G25169, AT2G25780, AT2G26692, AT2G26882, AT2G27535, AT2G27660, AT2G28450, AT2G28460, AT2G28490, AT2G28660, AT2G28690, AT2G29654,
AT2G29660, AT2G29670, AT2G30362, AT2G31690, AT2G31700, AT2G32210, AT2G32880, AT2G32885, AT2G34150, AT2G34185, AT2G36210, AT2G36500, AT2G36690, AT2G38152, AT2G38790, AT2G39782, AT2G39790, AT2G40500, AT2G41970, AT2G42930, AT2G44940, AT2G45360, AT2G45406, AT2G45910, AT2G46640,
AT2G46662, AT2G47120, AT2G47440, AT2G47560, AT2G47880, AT3G01190, AT3G01202, AT3G01890, AT3G02160, AT3G03341, AT3G03350, AT3G04190, AT3G04732, AT3G04970, AT3G05150, AT3G05300, AT3G05320, AT3G05936, AT3G05980, AT3G06270, AT3G06870, AT3G08570, AT3G10880, AT3G12850, AT3G12860,
AT3G13130, AT3G13780, AT3G14360, AT3G15630, AT3G15640, AT3G15650, AT3G16660, AT3G18050, AT3G18957, AT3G18960, AT3G19030, AT3G19070, AT3G19850, AT3G20200, AT3G21371, AT3G21380, AT3G21460, AT3G22022, AT3G22150, AT3G22250, AT3G23470, AT3G23740, AT3G24230, AT3G24250, AT3G24330,
AT3G25430, AT3G25715, AT3G25795, AT3G27480, AT3G28830, AT3G29385, AT3G30580, AT3G31051, AT3G41761, AT3G41979, AT3G42728, AT3G43230, AT3G45490, AT3G46110, AT3G48210, AT3G49910, AT3G50320, AT3G50610, AT3G51636, AT3G51640, AT3G51642, AT3G51650, AT3G52440, AT3G53070, AT3G53310,
AT3G53365, AT3G53590, AT3G54730, AT3G54940, AT3G57620, AT3G57680, AT3G58800, AT3G59850, AT3G60286, AT3G60290, AT3G61160, AT3G61170, AT3G62840, AT3G63020, AT4G00910, AT4G01455, AT4G03040, AT4G03450, AT4G03540, AT4G03827, AT4G04760, AT4G05590, AT4G07932, AT4G07965, AT4G11000,
AT4G12900, AT4G15470, AT4G16100, AT4G16270, AT4G16550, AT4G16970, AT4G16980, AT4G17486, AT4G18260, AT4G18282, AT4G18690, AT4G20080, AT4G20362, AT4G22840, AT4G23870, AT4G24090, AT4G25940, AT4G26950, AT4G27130, AT4G27280, AT4G27810, AT4G29620, AT4G29950, AT4G30130, AT4G31895,
AT4G31930, AT4G32090, AT4G32105, AT4G32378, AT4G32380, AT4G32924, AT4G33420, AT4G34419, AT4G36170, AT4G36230, AT4G36370, AT4G37440, AT4G38825, AT4G39130, AT4G39195, AT5G01570, AT5G01890, AT5G02420, AT5G02570, AT5G03820, AT5G03830, AT5G04310, AT5G04970, AT5G05800, AT5G06750,
AT5G06755, AT5G07310, AT5G08450, AT5G10278, AT5G10310, AT5G10760, AT5G11420, AT5G12850, AT5G14350, AT5G15240, AT5G15845, AT5G17830, AT5G19257, AT5G19890, AT5G19960, AT5G20550, AT5G20560, AT5G20700, AT5G21050, AT5G22390, AT5G22470, AT5G22490, AT5G22580, AT5G22810, AT5G23212,
AT5G23350, AT5G23380, AT5G24230, AT5G24600, AT5G26890, AT5G27370, AT5G28920, AT5G32017, AT5G37150, AT5G37160, AT5G37240, AT5G39240, AT5G39450, AT5G40400, AT5G40800, AT5G41774, AT5G41780, AT5G42110, AT5G43520, AT5G46070, AT5G46890, AT5G46950, AT5G46960, AT5G47030, AT5G47340,
AT5G48630, AT5G49138, AT5G50360, AT5G50361, AT5G51400, AT5G51790, AT5G52160, AT5G52280, AT5G52730, AT5G52850, AT5G52882, AT5G54300, AT5G55110, AT5G55620, AT5G55750, AT5G55790, AT5G56260, AT5G58300, AT5G60460, AT5G61890, AT5G62280, AT5G62840, AT5G63080, AT5G66250, AT5G66290,
AT5G66430, AT5G66580, AT5G66910, ATA27, ATCHX1, ATL43, ATL5, ATMPK8, ATPMEPCRC, ATS9, ATXRCC1, ATZW10, AUG2, BCAT7, BGLU19, BGLU28, BGLU34, BGLU35, BLH11, BLH2, BLH8, BRG1, BRS1, bZIP3, CALS5,
CBL5, CBSX5, CCB4, CDC6, CDI, CEP3, CIPK22, CLE6, CLH1, CMT1, CO, COR413IM1, CPK23, CRA1, CRK26, CRK4, CRU2, CSN5A, CSR1, CYCT1;3, CYP705A30, CYP710A2, CYP71A12, CYP71B26, CYP71B38,
CYP72A9, CYP72C1, CYP81D6, CYP82C4, CYP90D1, CYP98A9, DEG13, DOF4.4, DOG1, DPBF2, DRL1, DRT100, EDS16, ENODL20, ENODL22, ENP, ERF6, ERO1, EXPA12, EXPA2, F8H, FATB, FBS1, FBX2, Fh5,
FLA9, FRO2, FUT9, G6PD3, GAT1_2.1, GATL4, GDH3, GDU6, GH9B14, GH9B15, GID1A, GL22, GPAT3, GPX5, GRF1, GRP16, GRP17, GRP23, GSL05, GTR1, HB4, HCF243, HDA7, HKT1, HRS1,
HSI2, HSP17.4, HYH, IAA7, IAMT1, IMPL2, IMS1, ING2, IPT5, IPT6, IQD28, KCO3, KCR2, KCS18, LAC16, LBD37, LCR40, LCR61, LDL2, LEA, LECRKA4.3, LEP, LNG2, MAG2, MAX2,
MBD3, MCT1, MEE11, MEE23, MEE26, MEE57, MEF8S, MIOX4, MIR156g, MIR160a, MIR160b, MIR167c, MIR169b, MIR169d, MIR169e, MIR169g, MIR169m, MIR169n, MIR171c, MIR319c, MIR394a, MIR395e, MIR395f, MIR416, MIR419,
MIR826a, MLP31, MPK16, MRE11, MS1, MSH1, MSRB7, MUB1, MYB21, MYB25, MYB41, MYB51, MYB63, MYB68, MYB83, MYB94, NAC012, NAC058, NAC066, NDB4, Nek7, NFD6, NIP6;1, NLM1, NPC1,
NPC2, NRAMP6, NRPB9B, OCT1, OCT3, OFP14, OFP18, OFP6, OLEO1, OLEO3, PAB8, PAP2, PAR2, PBD1, PBE1, PEL3, PEN2, PETC, PEX1, PEX11A, PGSIP1, PHB, PHT1;8, PIN5, PIP1B,
PIP3, PKR2, PLA-I{beta]2, PLP1, PLT2, PME7, PMI2, PMSR1, PMSR4, PNC1, PPa4, PUM8, PYL5, RABA5d, RAC2, RecQl3, RGP2, RKD2, RKL1, RLP24, RLP44, ROPGEF12, RPK2, RST1, RTFL18,
RTFL21, RTFL4, RTFL9, SBT3.12, SESA1, SESA2, SESA3, SESA4, SESA5, SHN1, SHR, SIM, SIP2, SKL1, sks15, sks16, sks17, sks18, SMAP2, SNRK2-8, SP1L3, SPA4, SPH1, SPL3, SRT1,
SWEET7, THO7, TLP10, TLP2, TMN7, TPS21, TRM11, TRM23, TRM27, TT8, TUB6, UBC17, UCP5, UGT71C1, UGT71C5, UKL5, UMAMIT11, UPL6, UREF, UTR3, VATG3, VGD1, VGDH1, VND1, WAKL7,
WIP5, WIT2, WOX2, WOX4, WRKY65, XTH20, XTH24, ZFP6
